# PMC2698645__F1

Organism: Homo sapiens
Source: Harmonizome dataset PFOCR Pathway Figure Associations 2023
Set type: pathway

Simplified schematic representation of the mammalian target of rapamycin complex 1 (mTORC1) signaling pathway driven by muscle contraction, insulin, essential amino acids (leucine), and/or energy (Pathway Figure Optical Character Recognition, )

Genes (8):
EEF2, EEF2K, MAP4K3, PAM, RHEB, RPS6, TSC1, TSC2

Study: PMC2698645
Link: https://pfocr.wikipathways.org/figures/PMC2698645__F1.html
